# PD229217

Organism: Homo sapiens
Source: Probes & Drugs

Targets (10):
- ALDH1A1 (aldehyde dehydrogenase 1 family member A1): biochemical pActivity 4.55
- AMPC: biochemical pActivity 4.0
- CASP1 (caspase 1): biochemical pActivity 4.8
- CASP7 (caspase 7): biochemical pActivity 4.9
- GAA (alpha glucosidase): biochemical pActivity 4.45
- GLA (galactosidase alpha): biochemical pActivity 4.45
- HPGD (15-hydroxyprostaglandin dehydrogenase): biochemical pActivity 4.5
- HSD17B10 (hydroxysteroid 17-beta dehydrogenase 10): biochemical pActivity 5.0
- KDM4E (lysine demethylase 4E): biochemical pActivity 4.55
- MAPT (microtubule associated protein tau): biochemical pActivity 4.6
